Organism: Homo sapiens
Source: ChEA3 tissue library, heart
Content: genes co-expressed with the factor in samples of this tissue

Co-expressed genes (300):
RABL6, SOX12, PTOV1, PRR5, ZFPM1, CHERP, CPXM1, PAK4, RAI1, EFNB3, ZNF467, FGD1, CPSF1, HNRNPUL1, CRTC1, ERF, SMARCB1, NME4, TTYH3, LRFN1, RTL5, PBX2, NUP62, WDR6, CCDC97,
RAB11FIP3, SYNGAP1, SMARCA4, MLLT1, NISCH, KDM6B, RAVER1, MDFI, MVB12B, CCAR2, NECTIN2, ARHGAP39, MARK4, MDK, SPPL3, COL18A1, MATCAP1, PYGO2, KHDRBS1, RNF44, DOT1L, TEAD3, TYMS, PCGF2, ZC3H3,
EVL, NELFA, KHSRP, GATA4, UBA1, MEX3A, FAM171A2, PRR12, ITM2C, STRA6, SLC25A6, EDC3, CADM4, FAM171A1, LRCH4, ASPNAT, SSBP3, B4GALNT4, LDB1, POLDIP3, AGAP3, SLC25A5, CYTH2, NYNRIN, PGAP6,
TCF3, USP11, ZNF512B, KCTD15, CPSF7, ZNF362, PABPN1, TMEM94, BCL9, MYRF, VANGL2, CSNK1D, RTKN, ZNF777, ZBTB12, SF3A2, KMT2B, IGF2BP2, LRRC41, LLGL2, AHDC1, SCAF1, C20orf96, AMHR2, HDGF,
MAGEL2, PCED1A, RNPS1, REC8, SUFU, FOXRED2, PLAGL2, NAT14, SRC, ASXL1, CIC, APEX1, SF3B2, DHDH, NINL, MACROH2A2, TBC1D13, INPPL1, SEPTIN9, QARS, MARCKSL1, TCEA2, PRMT6, PLD3, CNOT3,
LINGO1, PSD, SMO, CACNB3, GPR173, SPSB4, TMEM132A, FUS, ACIN1, CUL7, ZNF618, PTMS, MIR1915HG, MGRN1, MED24, SNRNP200, FZD2, SMPD4, CXXC5, TMEM141, GATA5, FBXL12, EFNA4, SSRP1, DCAF7,
BICRA, SF1, MAGEF1, ZNF48, AP2A2, KRT8, MGAT3, CLSTN3, GPRC5C, FGFR3, PRRC2A, RPL29, PRXL2B, TM9SF4, TMEM9, STRN4, NLGN3, QPRT, NT5C3B, GYG2, KDELR1, BEX1, SETD1A, CHST10, CDK4,
TOP3B, LRRC61, BCAR1, GPS1, COL26A1, AGPAT1, ACVR1B, NOL4L, PHRF1, TSPYL3, PATZ1, MOV10, MTG1, ZMYM3, SUPT5H, DKKL1, VARS2, DEAF1, ATAT1, UNK, PTPN23, SEMA4C, PI4KAP2, XKR8, EFNA2,
WNT5A, SEPTIN8, DBN1, MBD6, LLGL1, ATXN7L3, SREBF2, CACNA1H, SHC2, PIAS4, ZNF580, NELFCD, COX6A1, USP22, CLK2, CTDSP2, TAF6, FBXO46, ATP6V0C, NTF4, SSBP4, NFRKB, HMGN1, EZR, ANO8,
OTUB1, PTPRU, RARA, XRCC1, CTB-60B18.23, POLL, GALE, TEAD2, MLST8, DNMT3A, REXO1, PNMA1, SLC29A4, IFT140, NCOA5, GNAS, SLC22A17, ATN1, DPYSL5, ADGRA2, PARD6G, EIF4H, PIK3R2, DMRTC1B, TGIF2,
RHBDD2, NIPSNAP1, CDH3, SCRIB, MMP11, HEPH, PPP4C, ADAMTS13, RAPGEFL1, RBM15B, PKDCC, ZNF444, INTS1, INTS15, EFTUD2, SMTNL2, RPL18, RUSF1, BAP1, HEY2, DHX34, HAPLN4, JUP, FANCE, RBP1,
PEMT, KIRREL2, PAFAH1B3, CSRP2, CNTFR, GNB2, PGLS, OGDHL, LIG1, RHOT2, PJA1, RASSF5, VWA5A, MAGED1, ARF1, SLC27A3, TMEM51, MBD1, POM121, PPP6R1, EBF4, TAB1, NT5DC2, PIERCE1, HNRNPM

Transcription factor: FOXP4 (forkhead box P4)
